Organism: Saccharomyces cerevisiae S288C
Source: Alliance of Genome Resources disease annotations
Evidence codes: IEA electronic annotation

Associated genes (1):
- CRN1 (coronin): implicated via orthology, IEA based on Coro1a (Mmu)

Disease: severe combined immunodeficiency 104
A severe combined immunodeficiency that is characterized by the onset of recurrent infections in early infancy and that has material basis in homozygous or compound heterozygous mutation in the interleukin-7 receptor gene (IL7R) on chromosome 5p13.
Identifier: DOID:0090014
Synonyms: autosomal recessive T cell-negative, B-cell negative, NK cell-positive SCID; autosomal recessive T cell-negative, B-cell positive, NK cell-positive SCID; IL-7R; IMD104; immunodeficiency 104; interleukin-7 receptor alpha deficiency
Parent terms: is a autosomal recessive disease; is a severe combined immunodeficiency
